Pathway: Trichlormethiazide Action Pathway
Species: Rattus norvegicus
Database: SMPDB, Enrichment Map gene sets
Identifier: SMP0000121
Note: members projected from human orthologs

Genes (29):
- Scnn1b (sodium channel epithelial 1 subunit beta)
- Clcnkb (chloride voltage-gated channel Kb)
- Atp1a1 (ATPase Na+/K+ transporting subunit alpha 1)
- Slc7a9 (solute carrier family 7 member 9)
- Scnn1g (sodium channel epithelial 1 subunit gamma)
- Slc3a2 (solute carrier family 3 member 2)
- Slc7a5 (solute carrier family 7 member 5)
- Atp1a3 (ATPase Na+/K+ transporting subunit alpha 3)
- Nr3c2 (nuclear receptor subfamily 3, group C, member 2)
- Slc7a8 (solute carrier family 7 member 8)
- Slc38a4 (solute carrier family 38, member 4)
- Atp1b2 (ATPase Na+/K+ transporting subunit beta 2)
- Slc6a20a (solute carrier family 6 member 20a)
- Slc1a1 (solute carrier family 1 member 1)
- Slc12a1 (solute carrier family 12 member 1)
- Atp1a4 (ATPase Na+/K+ transporting subunit alpha 4)
- Atp1b3 (ATPase Na+/K+ transporting subunit beta 3)
- Atp1b1 (ATPase Na+/K+ transporting subunit beta 1)
- Slc22a2 (solute carrier family 22 member 2)
- Slc14a2 (solute carrier family 14 member 2)
- Slc12a6 (solute carrier family 12, member 6)
- Slc7a6 (solute carrier family 7 member 6)
- Slc3a1 (solute carrier family 3 member 1)
- Slc22a6 (solute carrier family 22 member 6)
- Scnn1a (sodium channel epithelial 1 subunit alpha)
- Atp1a2 (ATPase Na+/K+ transporting subunit alpha 2)
- Fxyd2 (FXYD domain-containing ion transport regulator 2)
- Slc12a3 (solute carrier family 12 member 3)
- Slc7a7 (solute carrier family 7 member 7)
